# mast cell activation

Organism: Homo sapiens
Source: Gene Ontology annotations
Aspect: biological process
Evidence codes: IBA biological aspect of ancestor; IDA direct assay; IEA electronic annotation; TAS traceable author statement

The change in morphology and behavior of a mast cell resulting from exposure to a cytokine, chemokine, soluble factor, or to (at least in mammals) an antigen which the mast cell has specifically bound via IgE bound to Fc-epsilonRI receptors.

Genes annotated directly (5):
- CHGA (chromogranin A): involved in, IDA PMID:21214543
- LCP2 (lymphocyte cytosolic protein 2): involved in, IBA
- MRGPRX2 (MAS related GPR family member X2): involved in, IDA PMID:25517090
- RHOH (ras homolog family member H): involved in, IEA
- S100A12 (S100 calcium binding protein A12): involved in, TAS PMID:18443896

Further genes annotated to more specific terms (20):
- SCN11A (sodium voltage-gated channel alpha subunit 11)
- BTK (Bruton tyrosine kinase)
- S100A13 (S100 calcium binding protein A13)
- PIK3CD (phosphatidylinositol-4,5-bisphosphate 3-kinase catalytic subunit delta)
- CBL (Cbl proto-oncogene)
- KIT (KIT proto-oncogene, receptor tyrosine kinase)
- MILR1 (mast cell immunoglobulin like receptor 1)
- SLC18A2 (solute carrier family 18 member A2)
- GNAI1 (G protein subunit alpha i1)
- LYN (LYN proto-oncogene, Src family tyrosine kinase)
- FCER1A (Fc epsilon receptor Ia)
- SNAP23 (synaptosome associated protein 23)
- PIK3CG (phosphatidylinositol-4,5-bisphosphate 3-kinase catalytic subunit gamma)
- GRP (gastrin releasing peptide)
- CLNK (cytokine dependent hematopoietic cell linker)
- IGHE (immunoglobulin heavy constant epsilon)
- GNAQ (G protein subunit alpha q)
- NR4A3 (nuclear receptor subfamily 4 group A member 3)
- GPR15LG (G protein-coupled receptor 15 ligand)
- RAB44 (RAB44, member RAS oncogene family)

Identifier: GO:0045576
Parent terms: is a myeloid leukocyte activation
Child terms with annotated genes: mast cell activation involved in immune response (22)
